Disease: 6q25.1 microdeletion syndrome
Species: Homo sapiens
Database: Orphanet rare diseases and associated genes
Identifier: ORPHA:664404
Parent terms: is a Cardiac anomalies-short stature-joint hypermobility-facial dysmorphism syndrome; is a Partial deletion of the long arm of chromosome 6 syndrome

Associated genes (1):
- TAB2 (TGF-beta activated kinase 1 (MAP3K7) binding protein 2): role in the phenotype, PMID:20493459
